# VMRC-LCD

Organism: Homo sapiens
Source: Enrichr library DepMap CRISPR GeneDependency CellLines 2023
Set type: genes whose CRISPR knockout reduces the fitness of a cancer cell line
Resource: https://depmap.org/

Genes (663):
ABCB1, ABHD15, ABHD17A, ACOX1, ACSL3, ADH5, ADRM1, ADSS2, AGAP2, AGRP, AHCYL1, AHNAK, AKIRIN1, AKTIP, ALAS1, ALDOC, AMBRA1, ANAPC13, ANKRD11, ANKRD34A, ANKRD36, ANKRD65, APH1A, AQP12B, AQP7,
ARF6, ARL4D, ARL8B, ARPC2, ARPP19, ASCC1, ASCL1, ATIC, ATP2B1, ATP5MG, ATP5MGL, ATP5PF, ATP5PO, AURKAIP1, AZGP1, B3GNT4, B4GALT3, B4GAT1, BAP1, BARD1, BCAN, BCS1L, BECN1, BEND3, BET1,
BICDL2, BLTP2, BNIP2, BRAP, BRD2, BTAF1, BTBD7, C10orf95, C16orf86, C16orf90, C17orf58, C18ORF21, C1D, C1orf122, C1orf54, C8orf33, C9orf78, CA5A, CAB39, CALML6, CAND1, CASC3, CBLL1, CBX3, CCDC12,
CCDC137, CCDC144A, CCDC30, CCDC47, CCDC9, CCND3, CCNF, CD276, CD3D, CD46, CDC42EP2, CDC42SE1, CENPO, CENPP, CENPQ, CENPX, CEP131, CEP135, CEP295, CEP85, CEP97, CEPT1, CHCHD3, CHD8, CHKA,
CHMP1A, CHTOP, CIAO2A, CIART, CILP, CIT, CLDN6, CLK2, COA3, COA5, COA7, COMMD6, COP1, COQ2, COQ3, CORO6, COX10, COX19, COX4I1, COX5B, COX6B1, COX6C, COXFA4, CPAP, CRAMP1,
CREBBP, CROCC, CRYBA1, CRYGD, CS, CSDC2, CSDE1, CTDNEP1, CTXN1, CUL2, CWC25, CWF19L1, CXADR, CXCL2, CYB5B, CYC1, DAP, DCAF15, DCP2, DCTN1, DDA1, DDI2, DDIT3, DDX1, DENND10,
DHODH, DHX35, DICER1, DIDO1, DIS3L, DIS3L2, DLAT, DLD, DLST, DMRTC2, DPH1, DPM2, DPM3, DROSHA, DVL1, DYNC1LI1, EDC4, EED, EEF1A1, EEF1AKMT3, EFNA3, EIF1AY, EIF2AK4, EIF4E2, EIF4EBP2,
EIF4ENIF1, ELOF1, EMC1, EMC2, EMC4, EMC6, ENHO, EP300, EPC2, EPOP, ETNK1, EXOC4, EXOC7, EXOC8, EYA3, FAAP100, FAAP20, FAHD2A, FAHD2B, FAM229A, FAM25A, FAM91A1, FAR2, FARS2, FBLIM1,
FCGR1A, FDFT1, FDX1, FERMT2, FIBCD1, FLII, FLVCR1, FLYWCH1, FOXA2, FOXK1, FOXN2, FPGS, FRA10AC1, FUBP1, GART, GCN1, GFOD2, GGNBP2, GGT1, GGTLC1, GLUL, GON4L, GOT2, GPAT2, GPATCH1,
GRAP, GRXCR2, GSDMD, GSE1, GUCA2A, H1-2, H2AC7, H3-4, HAP1, HAPLN2, HAPSTR1, HASPIN, HBS1L, HCCS, HCFC1R1, HDAC8, HEATR6, HERC1, HEXIM1, HIGD2A, HLA-C, HLCS, HMGN4, HNF1A, HNRNPA1,
HNRNPA1L2, HNRNPA3, HOXC10, HSD17B10, HSF1, ICE2, ID2, IDI1, IER3IP1, IFITM2, IGDCC4, IGF2BP2, INHBE, INTS4, IPPK, IQCB1, ISYNA1, ITPK1, JMJD6, KAT2A, KATNB1, KCNF1, KCNIP3, KDM1A, KDM8,
KEAP1, KHDC4, KIDINS220, KIF14, KIF15, KIF18B, KIF2C, KLF16, KLHL11, KMT2B, KMT2D, KMT2E, KRT72, KRT8, KRTAP10-9, KRTAP12-4, KRTAP21-1, KRTAP4-5, KRTAP4-9, KRTCAP2, KXD1, L3MBTL3, LACTB, LAMTOR4, LARP1,
LARP6, LCE1F, LCE2C, LDB1, LENG1, LENG8, LGALS9, LHX4, LIAS, LIN9, LLPH, LMNA, LPCAT3, LPIN1, LRRC37B, LSM1, LSM12, LST1, LTN1, MAF1, MAP3K4, MAP4K2, MAPK14, MAPK1IP1L, MATR3,
MBOAT2, MBTPS2, MCCD1, MCPH1, MDH2, MDM2, MEAF6, MED10, MED15, MED19, MED7, MEMO1, MEN1, MFSD11, MGAT1, MIB1, MICB, MICOS10, MIMS1, MIOS, MIX23, MKRN1, MMP23B, MMP25, MNT,
MRE11, MRPL11, MRPL18, MRPL22, MRPL24, MRPL54, MRPS18C, MRPS25, MRPS31, MSL1, MTHFD1, MXRA7, MYBL2, MYCN, MYL12A, MYL12B, MYO18A, MYRF, NAA35, NACA2, NAGLU, NAMPT, NCOA4, NCOA6, NDUFA10,
NDUFA2, NDUFA8, NDUFB1, NDUFB4, NDUFB5, NDUFB6, NDUFS1, NDUFS2, NDUFS7, NDUFV1, NEK8, NEMF, NF1, NFE2L1, NFKBIE, NFYA, NISCH, NKAPD1, NME2, NONO, NPM1, NR2C2AP, NRDC, NSRP1, NUDT17,
NUFIP2, NUP188, NUP35, NUP58, NUSAP1, NXT1, OAZ1, ODF1, OLA1, ORC3, OTUD5, PAQR4, PAQR6, PARL, PATL1, PBRM1, PCGF1, PCNP, PCNT, PCYT2, PDCD5, PDE6G, PDHA1, PDHB, PDPR,
PDS5A, PDZK1, PEAR1, PER2, PEX13, PFAS, PGM3, PHF12, PHF8, PIGC, PIGH, PIK3R4, PLAC9, PNISR, POC1A, POLR3D, POM121, PPCS, PPIH, PPME1, PPP6C, PPY, PRCC, PRDM10, PRDX2,
PRKRIP1, PROCA1, PRORP, PRPF39, PRR7, PRRC2A, PSMD10, PSMD5, PSMD9, PSMF1, PTBP1, PTDSS1, PTMS, PTTG1, PTTG2, PYGO2, QRICH1, RAB10, RAB3IL1, RAB7A, RANBP1, RASGRP2, RB1CC1, RBM10, RBM12,
RBM15, RBPJ, RCC1L, RCC2, RCOR1, RCOR2, REM1, RER1, REV3L, RFC1, RHOF, RING1, RNASEH2C, RNASEK, RNF11, RNF115, RNF168, RNF40, RPL13A, RPL15, RPL21, RPL23A, RPL35A, RPL36A, RPL6,
RPL7L1, RPRD1B, RPRD2, RPS10, RPS2, RPSA, RRAGA, RRN3, RSPH9, RSRC2, RTTN, RUNDC3A, S100A11, SACK1H, SAMD4B, SCAF1, SCGB2A1, SCNM1, SDHA, SDHAF2, SDHB, SEC23B, SEPHS2, SETD1B, SETDB1,
SFTA2, SGO2, SKIC2, SLC25A22, SLC25A38, SLC25A5, SLC2A1, SLC31A1, SLC4A5, SLC5A5, SMAD6, SMARCA4, SMCHD1, SMG1, SMIM3, SMS, SNAP29, SNRNP48, SNRPA, SNRPD3, SNTA1, SNX1, SOWAHC, SOX10, SOX2,
SPAG5, SPRING1, SPRR1B, SREBF1, SRRM2, SRSF9, SSBP1, SSBP3, STAG2, STAMBP, STAT3, STEEP1, STXBP3, SUCLA2, SUCLG1, SUMO2, SUPT3H, SUZ12, SVBP, SYNPO2L, SYT11, SYT2, TACC3, TADA2B, TADA3,
TAF13, TAF1D, TAF3, TAF4, TAF5L, TAF6L, TAFAZZIN, TAMALIN, TBX1, TCERG1, TCF12, TEDC1, TEDC2, TEN1, THAP5, THOC6, TIGD1, TMEM167A, TMEM41A, TMEM41B, TMEM50B, TMEM53, TMT1A, TMX2, TNFRSF12A,
TNFRSF8, TOR1AIP2, TOR2A, TPK1, TPSAB1, TRIM61, TRNAU1AP, TSC1, TSC2, TSC22D2, TSGA10IP, TSPYL2, TTLL5, TUBB2B, TUBD1, TUBE1, TUBG2, TUT7, UAP1, UBAP2L, UBE2H, UBE2J2, UBE2Q1, UBE2S, UBE2V1,
UBE2Z, UBR5, UMPS, UNC119, UPF3B, UQCR11, UQCRB, UQCRQ, USE1, USP18, USP3, UTP14A, UVRAG, UXS1, VPS16, VPS29, VTI1B, WAC, WAPL, WDR36, WDR70, WDR76, XAGE3, XRCC4, YEATS2,
YPEL1, YWHAZ, YY1AP1, ZBTB12, ZC3H13, ZC3H3, ZDHHC18, ZFP41, ZNF181, ZNF208, ZNF593, ZNHIT1, ZRANB2
